Set: steroid catabolic process
Species: Homo sapiens
Database: Harmonizome dataset GO Biological Process Annotations 2023
Description: The chemical reactions and pathways resulting in the breakdown of steroids, compounds with a 1,2,cyclopentanoperhydrophenanthrene nucleus. (Gene Ontology, GO_0006706)
Link: http://amigo.geneontology.org/amigo/term/GO_0006706
Set type: biological process
Association: gene-biological process associations from curated gene annotations
Measurement: association by literature curation

Genes (13):
SULT1E1 SPP1 CYP19A1 YWHAH STS CYP24A1 HSD11B1 CYP3A4 CYP1A2 HSD17B6 FGF23 HSD17B14 HSD17B11
